encephalomyelitis
Rattus norvegicus, Rat Genome Database disease ontology annotations

A general term indicating inflammation of the BRAIN and SPINAL CORD, often used to indicate an infectious process, but also applicable to a variety of autoimmune and toxic-metabolic conditions. There is significant overlap regarding the usage of this term and ENCEPHALITIS in the literature.

Identifier: DOID:640
Synonyms: encephalitis &/or myelitis; inflammatory encephalomyelitis; myeloencephalitis
Parent terms: is a central nervous system disease; is a Inflammation
Child terms with annotated genes: acute disseminated encephalomyelitis (4); chronic fatigue syndrome (14); Experimental Autoimmune Encephalomyelitis (164)
Evidence codes: IDA direct assay; ISO sequence orthology; ISS sequence or structural similarity

Genes annotated directly (6):
- B2m (beta-2 microglobulin): ISO PMID:1402029; ISO PMID:22335434
- Cnp (2',3'-cyclic nucleotide 3' phosphodiesterase): ISO PMID:18466224
- Ikzf4 (IKAROS family zinc finger 4): ISS from MouseDO
- Mir155 (microRNA 155): severity, ISO PMID:27604627
- Spp1 (secreted phosphoprotein 1): IDA PMID:11721059
- Tnf (tumor necrosis factor): ISO PMID:9736027

Further genes annotated to more specific terms (168):
A2m, Adam17, Adam8, Aif1, Akap12, Alox15, Amigo2, Anxa1, Apoe, Aqp4, B4galt6, Bdnf, C3, C6, Cacna1b, Casp3, Casp8, Casp9, Cav3, Cblb, Ccl1, Ccl11, Ccl2, Ccl24, Ccl3,
Ccl5, Ccr1, Ccr2, Ccr3, Ccr5, Cd28, Cd4, Cd80, Cd86, Ciita, Comt, Cpb2, Cspg4, Ctla4, Ctsc, Ctss, Cx3cl1, Cx3cr1, Cxcl9, Cxcr2, Cxcr3, Dab2, Disc1, Dlk1, Dll1,
Dll4, Dusp10, Entpd1, Epo, Ern1, Esr2, Faslg, Fcgr2a, Fgf2, Flt1, Foxo3, Ghrh, Ghrl, Gjc2, Gli1, Glud1, Gpx3, Havcr2, Hmgcr, Ifnb1, Ifng, Igf1, Il10, Il10ra, Il12a,
Il12b, Il13, Il16, Il17a, Il18, Il18r1, Il1rn, Il21, Il21r, Il22, Il27, Il2ra, Il4, Il6, Itga4, Jag1, Jak2, Jak3, Kdr, Kit, Lrp1, Lta, Mag, Mapt, Mbp,
Mdk, Mir146a, Mir23b, Mmp2, Mmp7, Mmp9, Mobp, Mog, Mt1a, Mt2, Mt3, Ncam1, Nefh, Nefl, Nfe2l2, Ngf, Ngfr, Nos2, Nr1h2, Nr3c1, Ntrk1, Olig1, Olig2, Pdcd1, Pdgfb,
Pdgfra, Pdgfrb, Pik3cg, Plp1, Ppara, Prf1, Prkaa1, Ptgs1, Ptgs2, Ptn, Qki, Rangrf, Ren, Rhoa, RT1-Ba, RT1-Bb, RT1-Da, RT1-Db1, Serpine1, Serpinf1, Shh, Sigmar1, Sirt1, Slc6a4, Slpi,
Sncb, Srsf9, Stat1, Stat3, Stat4, Tbx21, Tgfb1, Tgfb2, Timp3, Tlr2, Tlr4, Trpc6, Vcam1, Vdr, Vegfa, Vip, Xbp1, Zc3h12a
